Organism: Caenorhabditis elegans
Source: WormEnrichr library Coexpression Predicted GO Biological Process 2018
Set type: genes predicted for the term from their co-expression with genes already linked to it

Genes (116):
myrf-2, pqe-1, lrch-1, sur-2, mab-20, sorf-2, nsy-1, sli-1, mig-1, lin-66, daf-1, asd-1, coh-1, osm-1, mtm-3, lsy-12, xpo-1, rbg-1, sdn-1, unc-34, cdc-25.2, dpy-27, unc-33, ogt-1, unc-51,
chd-3, tol-1, egl-27, unc-84, cam-1, ldb-1, aat-3, stau-1, zoo-1, F47G4.4, unc-44, daf-19, ttx-1, lin-17, smk-1, snrp-200, unc-73, sor-1, daf-5, lin-14, alg-2, gei-4, let-526, cls-3, ced-11,
ptp-3, osm-3, spat-3, afd-1, zfp-1, tlk-1, pcf-11, phkb-1, madd-2, plx-1, tbc-13, cnt-2, wnk-1, spc-1, set-16, efn-4, sma-9, ebax-1, unc-53, C33A11.2, lgl-1, nono-1, lin-13, mep-1, plx-2,
lin-28, sup-26, cbp-1, sup-37, olrn-1, C24A8.6, pha-4, pkn-1, daf-3, dct-1, zag-1, elks-1, sea-2, hst-3.2, famh-161, ceh-6, eya-1, ten-1, pmk-2, ain-2, mml-1, tub-2, K11G12.6, vps-15, mcd-1,
mnk-1, sop-2, unc-40, tam-1, vps-50, nurf-1, crb-1, bug-1, kpc-1, dlg-1, mec-8, sax-3, vab-1, jac-1, magi-1, ama-1

Gene list: embryonic organ development (GO:0048568)
